Organism: Homo sapiens
Source: singleCellBase
Tissue: Entorhinal cortex

Markers, PMID 31768052 (2):
CLDN5 FLT1

Cell type: Endothelial cells, Entorhinal cortex
Papers: A single-cell atlas of entorhinal cortex from individuals with Alzheimer's disease reveals cell-type-specific gene expression regulation
